# Lilly 109514

Organism: Homo sapiens
Source: DSigDB
Evidence: text mining of abstracts

Genes named with it (3):
- CNR1 (cannabinoid receptor 1): PMID 21989802, 22260337, 20838217, 22305029, 20457524, 20457524
- WASF2 (WASP family member 2): PMID 22260337, 24281276, 23443718, 20001426, 22680341, 21426373
- MTR (5-methyltetrahydrofolate-homocysteine methyltransferase): PMID 22573509, 24701869, 19832688, 20972379, 22680341, 23108552
